TTC21B (Homo sapiens): relations recorded in curated interaction databases

TTC21B interacts with CCDC40 (IntAct/BioGRID) [PMID 27173435]; DOC2A (IntAct/BioGRID) [PMID 26186194, 28514442, 33961781]; EIF3L (IntAct/BioGRID) [PMID 27173435]; ESR2 (IntAct) [PMID 21182203]; HNRNPL (BioGRID) [PMID 28611215]; IFT122 (IntAct/BioGRID) [PMID 27173435, 27932497, 29220510]; IFT140 (IntAct/BioGRID) [PMID 27173435, 27932497]; IFT43 (IntAct/BioGRID) [PMID 27173435, 27932497, 28514442, 33961781]; NEK4 (IntAct/BioGRID) [PMID 25798074]; PLEKHA4 (BioGRID) [PMID 31091453]; PRPF31 (IntAct/BioGRID) [PMID 27173435]; S100A4 (BioGRID) [PMID 33961781]; SPACA1 (IntAct/BioGRID) [PMID 26186194, 28514442, 33961781]; TULP3 (IntAct/BioGRID) [PMID 27173435, 27932497, 28514442, 33187986, 33961781]; VCL (IntAct/BioGRID) [PMID 27173435]; VIRMA (BioGRID) [PMID 29507755]; VPS33A (BioGRID) [PMID 29778605]; WDR19 (IntAct/BioGRID) [PMID 27173435, 27932497]; WDR35 (IntAct/BioGRID) [PMID 27173435, 27932497].
TTC21B is in a complex with IFT122 (IntAct/CORUM) [PMID 14681455, 20889716, 22118932, 23945166, 26498262, 27806291 and 1 more]; IFT140 (IntAct/CORUM) [PMID 14681455, 20889716, 22118932, 23945166, 26498262, 27806291 and 1 more]; IFT43 (IntAct) [PMID 14681455, 22118932, 23945166, 26498262, 27806291, 29272450]; WDR19 (IntAct/CORUM) [PMID 14681455, 20889716, 22118932, 23945166, 26498262, 27806291 and 1 more]; WDR35 (IntAct/CORUM) [PMID 14681455, 20889716, 22118932, 23945166, 26498262, 27806291 and 1 more].